# PIK3R4 (phosphoinositide-3-kinase regulatory subunit 4)

Organism: Homo sapiens
Source: KEA3, STRING library
Content: functional partners from STRING

Associated proteins (838):
USP13, SGK2, ANKRD2, HINT2, SNAP29, EIF2B4, INPP4A, MAP1LC3C, EIF2AK2, RTL10, EXOC8, PIK3C2G, KANK3, HTT, PPM1E, PIK3CD, ASB13, OCRL, CYBA, SQSTM1, SRC, AKT1, ZNF346, AKT2, SYNJ2,
ATG2B, ROCK1, PRKAA1, ANKRD9, MLST8, PDPK1, TP53BP2, RUFY4, CHUK, TLR10, TGFBRAP1, PGS1, DDX54, ATG16L1, RAP2B, MAP1A, VPS4A, ATP6V0A1, TBK1, PIP5K1A, REV3L, TONSL, EGFR, NID1, NUBP1,
CDC34, LRRC1, EIF4EBP1, WASF2, ULK4, ANKRD46, VPS45, SCYL3, CAPN9, VPS18, PRPF38A, DNAH3, EIF2B5, RPS6KB2, DYNLL2, IFNA16, WDR81, GNA12, ANKRD54, PPP3CA, NCF1, PPIF, NR2C2, PPP1R12A, SESN2,
FOXO3, MFN2, MAP3K7, RIGI, SETD1A, LIG4, CYBB, GJA1, ANKRD18A, HIP1R, BCAS3, GRID2, TLR9, OTUD7B, PI4KB, GNA15, GNAQ, ATP6V0A4, CAPN6, SAP130, NFKB2, DNAJC14, CAPN3, MTMR6, ERBIN,
TNS1, PLAA, SBF2, ITPR3, DHX16, CTSD, NAT8, VDAC1, ANKRD50, ANKRD22, VPS13D, TRAPPC8, GNAI1, STK35, RAB5A, TLK2, FEZ1, NRBF2, EIF2AK1, ANKMY2, DLG3, ANKRD61, SHISA4, MON1A, TECPR1,
TP53, CCZ1, UBA5, MAN2C1, RAB11A, MTMR4, INPP1, RNF170, GABARAPL1, PINK1, ANKRD30BL, TNKS2, LAMP1, RIPK1, LONRF2, MRPL39, SHANK2, PIK3C2B, VPS26B, NOD2, ANKRD36, ANKRD37, RRAGD, ULK1, DEPTOR,
NAPB, BRCA1, PLSCR2, EDNRB, NCF4, ULK2, TBCK, HINT1, CHMP2B, RAB1A, TGFBR2, MARK2, ASB15, PPM1K, VPS4B, EPG5, RRAS, NDUFAF1, ATM, ANK3, ITPKB, INS, CCDC47, RAB31, ANKRD53,
RAB17, VPS26A, PPM1N, ZFYVE19, MOCS3, PPP1R27, CASP9, ANKRD63, VPS33A, ERN2, LRRK2, PPP1R16A, DEPDC5, GUK1, CALCOCO2, ILKAP, ATG4C, PRKDC, EGF, BNIP3L, PRKACB, PLEKHF2, ANKHD1, LAMP2, BANF1,
DECR1, DDX50, PIDD1, VPS16, MAP1LC3B, PIK3C2A, PELI1, CYTIP, FCF1, NFKBIE, WDFY4, RAI14, KEAP1, MTMR3, EPN1, MAP1LC3A, MAPK8, MAP3K10, WIPI1, SIRT1, RUBCN, SH3PXD2A, PDIK1L, ATP6V0A2, SESN1,
PPM1D, ARAF, MFN1, TRIM63, CTTNBP2, VDAC3, ANKRD42, TMEM59, DMXL2, VDAC2, SGK1, EPS15, HSP90AA1, PATL1, RRAGB, VAMP3, CDIPT, UBA1, WDR91, MAP2K5, CAPN12, MYD88, MAP3K21, EIF4E2, ANKRD6,
VPS35, VPS33B, BOLA2B, UBL3, SAE1, DYNC1I1, RUBCNL, UBA2, TOP1, DYRK1A, TTC31, ATG10, TP53RK, PLEK, MAP3K5, DYNLL1, TRAF6, PI4KA, DAP, ZNF687, VMA21, UACA, ITPKC, ANKRD16, NAA60,
IPMK, MYC, PLK1, ANKRD26, MAP3K2, PDP2, PMAIP1, DVL2, CAPN15, ANKRD7, ASB16, IPPK, IGF1R, VPS50, FCN1, CASKIN1, PPP1R12C, AMMECR1L, AKT1S1, CASP8, GNAL, ATG101, LRRC7, WASF1, VMP1,
ZFYVE1, MAP2K7, NRARP, CYCS, CASP3, DYNC1I2, BCL2, IFNA6, PSMD10, ARHGEF7, ANKRD30A, SEC13, SERPINA4, ANKRD39, PIK3C3, ANKRD66, PIK3CA, MAP3K12, RAB9B, RUFY1, DLG1, SNX30, HRAS, CHMP3, EEA1,
EVA1A, CAPN13, STX17, KRIT1, CAPN10, PIKFYVE, TLR7, RAB24, PLSCR3, NUDT12, PIK3R1, HIP1, PRKAG2, GNAT1, HSPB8, ATG14, MAPK9, SBF1, MAP2K1, MON1B, RAB7B, ABCF3, PPP1R16B, KIF16B, NAA20,
MAP3K13, CTSA, RAB20, APPL1, ANKRD30B, STK38L, STK11, MAPK1, ANKRD23, USH1G, ATP11A, CLTB, PPM1L, GNAT3, FLCN, CAPN8, CNOT10, PPM1A, PATL2, ATG4A, WASF3, PLD1, MAP3K1, MAP3K14, ANKRD24,
RAB7A, GABPB1, TCIRG1, ANKS1A, ANKRA2, VPS39, TRPA1, STK31, NOL7, VPS11, OPTN, VAC14, ANKRD20A3P, RAB5C, UEVLD, ASPNAT, WDR18, DRAM1, ATG16L2, NEURL4, PLEKHM1, NAA50, SLC4A1AP, NT5DC2, TMUB2,
CSNK2A3, TANC2, PIP5K1C, TFEB, RIPK4, ANKRD49, RICTOR, LAPTM5, PPP3R1, PELI2, IFNA4, DRC2, NAA30, MAP3K11, DOLPP1, RB1CC1, MPHOSPH8, PIP4K2C, PLEKHF1, NLRC3, BCL2L11, ANKRD20A4P, IRS1, VPS8, CLN3,
KANK4, CCDC144A, ANKRD55, MTOR, BCL3, DLG2, TLR8, NEK4, ATP12A, MAP3K4, MAP4K3, AMBRA1, FMN1, ASB14, PTPN23, IRGM, PHKA2, LRBA, HACE1, PI3, CCZ1B, CAPN7, FUNDC1, CHMP4A, XPNPEP3,
SCYL1, CLTA, SH3PXD2B, ZFYVE26, GNA14, VAMP7, ESPN, WDR36, ZMYND8, ATG7, CC2D1A, HDAC6, TLR4, PRKAB2, ANKFY1, ATR, CFLAR, RNASEL, EIF2AK4, CDKN2C, NAA10, ANXA7, ULK3, NSF, RAB23,
NBR1, RPTOR, CARD10, RAB5B, TSG101, ARMH3, FGD5, NFKBIB, ANKRD35, RHEB, WDR45B, TLR5, ATG4D, ASTE1, GLIPR2, ATP4A, ANKRD27, PIP4K2A, ESPNL, MIB1, SHANK1, HDX, ATG4B, KIDINS220, MAGI3,
ASB4, MON2, CC2D1B, ANKEF1, MAD2L2, ASB11, ATG9A, ZKSCAN5, BCL2L2, ELP2, MAPK15, PLSCR1, CTSB, FBXW7, TAB1, ASB18, LARS1, UBA7, ANKRD36C, CASP6, VPS28, GOLGA2, GNAT2, MAP3K19, PIP4K2B,
RIPK3, FOXO1, ANKLE1, NFKBIA, ERN1, PSME4, ANKRD28, MTMR1, PRKAR2B, FEM1A, CARD14, NFKBID, PASK, ALS2, SNCAIP, LIN9, ILRUN, GPATCH3, ANK1, VAMP8, VPS36, A1BG-AS1, ANKRD29, KAT8, IFNA10,
EDC3, TSC2, ASB8, GNA11, INVS, PPP1R15A, IFT20, XPO1, TRIP12, DYNC2I2, MAK16, MCCC1, ANKRD65, MTPN, IRS2, HGS, FANCM, SMG1, ASB7, TTC19, GAB4, TXK, PRKAA2, SRI, TGOLN2,
ANKAR, MAP1LC3B2, PRKAG1, PP2D1, SLC25A36, MLH1, PLSCR5, KLHL20, FGD6, NFKBIZ, NFKB1, CISD2, KAT14, PPARGC1A, ATG13, GSK3A, FIG4, RAB9A, MTMR2, RIC1, GAB1, ARF1, SNX4, TRRAP, CDKN2D,
ARF3, BECN1, DMXL1, GABPB2, ANKRD44, TSC1, TOMM20, MAP3K3, NEDD4, PIK3R2, GNAZ, APP, GAPVD1, PRKN, SETD1B, WDR45, MTMR14, ANKRD62, IMMT, UBL5, APAF1, IFNA7, ANKRD60, SARAF, RPS6,
MAP3K9, PIK3R3, TLR2, ANKRD36B, ANKRD17, GNAI3, LRRC58, CD300C, HIPK3, ADGB, PPTC7, GCN1, LTA4H, CDKN2A, BNIP3, MC1R, WDR24, FYCO1, PACS2, USP39, BCL2L1, ASB6, ASB12, FKBP1A, MRM2,
MAPRE1, SF3A3, EPS15L1, ATG12, LYST, RRAGC, EDN3, PIRT, HSPA8, ASB1, GAPDH, RALB, SACM1L, KANK2, AKT3, TSNARE1, PHYKPL, NAPA, CTDP1, PRKAR2A, TUB, FIS1, GAA, STX7, FEM1B,
VTI1B, AKIRIN2, RBX1, SH3GL2, PDZD2, RNF10, GNAS, MCL1, SH3GLB1, MAPKAP1, TLR1, SNX7, ANKS6, DLG5, PIP5KL1, RAC2, SNX1, PIP5K1B, RBM22, WDFY3, ANKS3, PIK3R6, GABARAPL2, KANK1, FANK1,
MRPS5, CDKN2B, CAPN2, PPP1R12B, RIOK2, WIPI2, ANKS4B, GNG7, CAPN1, CSNK2A1, RAB22A, PRKAB1, NOD1, GOLPH3, ILK, ANKRD20A2P, BAG3, GNA13, BOLA2, JADE2, LRGUK, MAPK3, LRRK1, ANKDD1B, SNRPA1,
ANKDD1A, GNAO1, STX12, PRR5, CHERP, NT5DC3, SLF1, ATG3, EPN2, FGF23, PATJ, RBM45, ASB2, CPVL, PEX12, CAMKK2, PPM1B, PTEN, SYNJ1, CASKIN2, CSNK2A2, UBA3, DDIT4, GJB1, RPS6KB1,
PPM1F, ANKRD1, RIC8A, NAT10, UBA6, TNNT1, TANC1, RABGEF1, SLAMF1, ZC3H14, FEM1C, ASZ1, CAPN11, ABTB1, NKPD1, CDC42, STK38, PTK2, PEF1, ANK2, PIK3CG, MAP2K2, CLTC, PLD2, SGK3,
ANKRD52, ANKRD20A1, MIB2, NAA11, MTM1, MTFMT, ATG5, VPS41, ANKS1B, FCN2, CAPN14, PPM1G, ATF4, PRKAG3, RAF1, DAPK1, OIP5, CAPN5, RFXANK, BMS1, PDP1, RRAGA, TNKS, CSNK1G3, XBP1,
ATF6, DLG4, GSK3B, CARD11, ASB3, COG7, TLR6, MAST1, HSPA5, ASB5, DNM1L, IKBKE, ANKRD18B, CASTOR1, SCRIB, UVRAG, IKBKB, ITPR1, JUN, NMUR2, TLR3, ASB10, NAE1, RAB8A, GNAI2,
PIK3CB, CHMP4B, ASB9, RAB8B, ANKRD10, ATG2A, RBSN, SKIC2, IRS4, PIK3R5, BARD1, GABARAP, FADD
